Organism: Homo sapiens
Source: ChEA3 tissue library, endocrine glands
Content: genes co-expressed with the factor in samples of this tissue

Co-expressed genes (300):
MAGEA2B, PTGS2, MAGEA2, MAGEA3, DYRK3, SOCS4, ADM, MCM7, NCR3LG1, GPR3, PNP, MAGEA12, RP11-235P11.1, HIF1A, ZNF878, MAGEC2, RALGAPA1P1, AMD1, AC002075.3, USP36, GPNMB, KRT18P54, RBL1, CSAG1, ULBP3,
VCX3B, ZBTB11, IFRD1, RP4-814D15.1, RAB8B, RP11-330M2.4, HDGFL1, TLCD3A, YWHAG, RP11-1070B7.2, SLC19A2, TRMT61A, PVR, HACD2, BRI3, ZNF625-ZNF20, CD70, CTD-2540L5.9, RP11-272L13.4, ZNF887P, LAMP2, MTND5P26, CHD1, HRK, RP11-30H9.1,
ZNF680P1, MYH13, AC004980.10, E2F1, FAM111B, ZNF367, CLCF1, PAGE2, PAQR3, SHOX2, ZNF695, RP11-18B3.2, NEU1, ODC1, CDK2, CTD-2561J22.2, EZH2, STRIP2, NAMPTP1, TAF9, ZNF844, SUCLA2P2, RCOR1, FRAT2, SGPP1,
THAP12P3, CEND1, CYCS, MAGEA1, MAD2L2, TFRC, VCX3A, FOXD1, SLC6A8, PPP1R15A, ZNF473, COX6A1P2, RHEB, AC073091.2, CFHR3, MTND4P32, XRCC3, FERMT2, RP11-959I15.1, KLHL26, PAGE5, ZNF35, MEX3B, KLHL15, MEX3D,
GNG12, C9orf153, ZNF433, VDAC1P12, RP3-407E4.4, CDC25A, FEM1C, CTBP2P8, RBM24, SERPINB2, TIPARP, GNL2, NUP58, OR2W6P, RELT, TMSB10, POLR3D, ZC3H12A, TUBB2A, YES1, PSMD8, RP11-753G20.2, ATAD2, TET1P1, HMGB1P14,
WDR49, FBXO33, DTL, RP11-59E19.3, RRAGD, ZNF787, PAICSP1, HOXA11, VGF, GCNT1P2, PPM1AP1, HEPACAM2, BATF3, TRPC4, ISL2, CSAG4, C4orf46, AHR, ILRUN, EPHA5, OR2L1P, MTPN, CXCL2, CDH24, TMEM59L,
HASPIN, NUFIP2, ADAM21, HAPLN1, ADAM20, RP1-106C24.1, RP11-156P1.2, LCORL, ZNF441, RPL21P121, B3GNT5, M6PR, SLC39A14, PI4K2A, ADCY10, LBP, RHOQP1, XRCC2, OCLM, WDR76, ADCY8, RP11-680G24.4, KLHL25, HELLS, ZSCAN22,
TMEM38B, CLDND1, RPL7AP65, PTGER2, C2orf66, RRN3, AL022344.2, KHDRBS3, ARHGAP5, ETF1, EIF4A2P2, PLSCR2, CELF1, RBM15, SCML1, RAD17P2, ONECUT2, NFIL3, ZNF443, ARL5B, GEM, DSCR4, LRRC66, KRTAP19-1, CRYZP1,
CDKN2AIP, SMURF1, ITPRIP, RLF, LSMEM1, SRPK2, RP3-406C18.2, PSEN1, BAZ1B, RNF114, NDUFB8P1, OR2B2, RP11-272L13.2, RP11-1070B7.3, TFPI2, TNFAIP6, TOR1B, CYP7A1, CTD-2114J12.1, PDE12, MAGEA9B, HNRNPA1P29, TMEM38A, ZNF670, RP11-225N10.3,
ARRDC3, RPS5, FANCB, CGA, SLBP, RASAL2, GARRE1, ERF, EREG, VMA21, HIGD2B, PDHA1P1, SDCBP, ZNF823, CDC42, MIMS1, PRL, INSYN2A, RP11-447G11.1, NPAT, CXADR, ELL, TWSG1, MAGEA6, FTH1P15,
PCDH10, MCM10, KLF10, NFKBIB, NBPF26, CTD-2410N18.5, CBL, EGFL6, OR2B6, MARK2P8, RP11-529H22.1, TNFSF9, RNF175, UBA52, OR2W2P, ATP6V1D, SLC7A5P2, PPP1R3C, LIN54, H2BC12L, VPS18, RP11-575G13.2, SLC16A1, DUTP2, SIX4,
PCSK1, PTPRO, WNT16, KCTD7, RP11-393I2.2, RNF103-CHMP3, ZNF57, AC009022.1, CTDSPL2, CTD-2666L21.2, CBX5P1, ZBTB34, OR52E5, LRTM3, GLULP6, TAF4B, BAGE2, KPNA4, CTD-2102P23.1, CAVIN1, GNA13, DSCR8, RPS2P1, MTCYBP32, GNAT3

Transcription factor: HES4 (hes family bHLH transcription factor 4)
